positive regulation of circadian rhythm
Gallus gallus, Gene Ontology annotations

Any process that activates or increases the frequency, rate or extent of a circadian rhythm behavior.

Identifier: GO:0042753
Synonyms: up regulation of circadian rhythm; up-regulation of circadian rhythm; upregulation of circadian rhythm
Parent terms: is a regulation of circadian rhythm; is a positive regulation of biological process
Regulates: positively regulates circadian rhythm
Child terms with annotated genes: positive regulation of circadian sleep/wake cycle, sleep (1)
Aspect: biological process
Evidence codes: IEA electronic annotation; ISS sequence or structural similarity

Genes annotated directly (4):
- FBXW11 (F-box and WD repeat domain containing 11): involved in, IEA
- THRAP3 (thyroid hormone receptor associated protein 3): involved in, IEA
- CLOCK (clock circadian regulator): involved in, IEA
- ARNTL2 (aryl hydrocarbon receptor nuclear translocator-like 2): involved in, ISS

Further genes annotated to more specific terms (1):
GHRL
